GO term: ribonucleoside diphosphate metabolic process
Species: Canis lupus familiaris
Database: Gene Ontology annotations
Description: The chemical reactions and pathways involving a ribonucleoside diphosphate, a compound consisting of a nucleobase linked to a ribose sugar esterified with diphosphate on the sugar.
Identifier: GO:0009185
Synonyms: ribonucleoside diphosphate metabolism
Parent terms: is a nucleoside diphosphate metabolic process
Child terms with annotated genes: purine ribonucleoside diphosphate metabolic process (81); ribonucleoside diphosphate biosynthetic process (11); ribonucleoside diphosphate catabolic process (78); pyrimidine ribonucleoside diphosphate metabolic process (8)
Aspect: biological process
Evidence codes: IEA electronic annotation

Genes annotated directly (3):
- RRM1 (ribonucleotide reductase catalytic subunit M1): involved in, IEA
- RRM2 (ribonucleotide reductase regulatory subunit M2): involved in, IEA
- RRM2B (ribonucleotide reductase regulatory TP53 inducible subunit M2B): involved in, IEA

Further genes annotated to more specific terms (90):
HK2, LOC106558049, A0A8I3MEA4, TPI1, A0A8I3P4M1, ENO2, ENTPD6, LOC100688969, A0A8I3RUK5, HK3, GAPDH, ENO1, PGAM2, A0A8I3RTT0, A0A8I3NSX3, CMPK1, LOC106558132, A0A8I3S9R2, PGAM1, A0A8I3P2H8, PGK2, PFKM, LOC106560188, A0A8I3PH64, ENTPD4,
PFKP, ENTPD3, GAPDHS, A0A8I3PZE8, AK2, A0A8I3N6A4, ALDOA, A0A8I3MN01, A0A8I3NBV4, AK3, GUK1, PGK1, PKM, A0A8I3N1E7, PFKL, LOC481849, A0A8I3P8S6, ADPGK, ALDOB, A0A8I3MNX6, A0A8I3PSY6, LOC477441, A0A8I3S562, A0A8I3N362, A0A8I3N5H2,
ENTPD8, A0A8I3P8C1, GPI, A0A8I3PS87, ENO4, LOC102151775, A0A8I3P6L0, HK1, NUDT18, PKLR, LOC102154094, ENTPD5, BPGM, CAD, ENTPD7, A0A8I3NNM6, A0A8I3QBL2, HKDC1, LRGUK, A0A8I3P771, AK4, A0A8I3N486, ALDOC, A0A8I3Q7R7, LOC102157398,
UMPS, AK1, UCP2, NT5E, ENTPD1, LOC100683724, A0A8I3P3Q2, A0A8I3S0H7, A0A8I3PHH5, LOC119877479, A0A8I3QPR4, A0A8I3NQC7, ENO3, GCK, A0A8I3ML02
